aha-1 (Aryl hydrocarbon receptor nuclear translocator homolog)
Caenorhabditis elegans, TFLink, small- and large-scale evidence

Targets (684):
tag-280, hxk-3, tin-9.2, cnnm-2, sftb-1, nath-10, lin-9, sly-1, bath-42, btf-1, dlc-1, rpl-31, ftn-1, cel-1, nhr-49, gbh-2, rps-14, unc-16, aco-2, rpl-10a, his-48, rpl-22, zfp-1, mai-1, epc-1,
his-24, jmjd-1.2, trap-1, wip-1, txdc-9, hel-1, uba-5, rpl-18A, gfi-3, fib-1, mrg-1, unc-76, lin-7, mrpl-45, jtr-1, coq-2, lin-66, attf-2, tomm-20, rps-20, nfya-1, sir-2.2, rpt-2, ceh-39, hrpk-1,
mut-15, fkh-7, hpr-17, rpl-35, sel-12, rpl-3, rps-19, ipgm-1, pck-2, hrg-1, rps-11, mppb-1, lgg-2, ntl-2.1, ilkp-1, phm-2, clh-5, mrpl-28, rheb-1, lig-4, lin-35, atx-2, rps-13, mrpl-49, cox-6C,
cdk-7, eef-1A.1, gmps-1, mdt-22, ears-2, seip-1, smgl-2, spc-1, tmem-107, mce-1, aex-4, mnk-1, nlp-4, atp-1, wdr-46, pro-1, agt-2, rib-2, athp-1, rpl-35A, fkb-6, sec-61.G, micu-1, fbxb-72, tsn-1,
hsp-110, pfd-6, rsp-1, ptrn-1, gtsf-1, ima-2, lgg-1, ahcy-1, vig-1, ubql-1, srh-17, cdk-5, nasp-2, fkb-2, dnj-9, vps-51, mig-5, nhr-135, cbp-1, myrf-1, efl-1, mep-1, ndk-1, scc-2, acs-19,
pqn-21, icd-1, ppm-2, cap-2, dli-1, egl-4, hsp-16.2, rpl-18, his-3, ipla-6, prpf-4, gmeb-1, spcs-3, ins-39, rps-26, vha-1, bmy-1, ncs-2, nspc-17, cdo-1, top-2, umps-1, wwp-1, ldh-1, spk-1,
rde-2, fipr-17, rga-8, sec-15, gpap-1, nhr-40, rsa-2, prp-19, wapl-1, cJTB-like, dlst-1, vha-8, nfx-1, rpl-39, smr-1, csb-1, hrpf-2, pfd-1, ttc-7, taap-1, rpn-2, eif-3.C, rpn-11, nlp-76, ztf-7,
zip-2, grld-1, sti-1, ceclc-5, lin-28, rab-14, hsp-16.41, rbx-1, tba-2, srh-2, tent-5, sip-1, kbp-4, eif-3.E, cdc-48.1, pig-1, mdh-2, snr-3, cct-7, mai-2, snr-4, rpl-15, rpl-36A, cup-14, pqn-27,
ntl-11, nhr-68, oac-54, vps-4, pyc-1, cts-1, puf-9, otub-2, attf-3, abcf-3, rbg-3, mog-4, mdt-6, exos-4.1, mex-1, hat-1, eat-16, swsn-6, perm-3, dnsn-1, hmg-6, sec-61.A, rpl-5, sre-23, jhdm-1,
brc-1, chch-3, tos-1, cnt-1, epn-1, pms-2, glit-1, cpsf-1, cox-6B, gst-27, lin-53, metl-1, cept-2, fkb-1, egl-3, tre-1, akap-17A, wve-1, dpm-3, ogt-1, ppk-3, cyn-1, pbs-1, fubl-3, nol-58,
ced-9, tag-342, clpp-1, cyc-1, dot-1.1, smu-1, xbp-1, drr-2, zfp-3, gtbp-1, ubc-7, ucr-2.2, rps-4, plrg-1, taf-4, trap-2, rpl-38, vha-18, ash-2, unc-115, clec-53, mics-1, nrde-2, sqrd-1, pdi-3,
ify-1, pcaf-1, dnj-13, rbm-3.1, mdh-1, eef-1B.1, dnc-1, rbc-2, usp-39, kin-20, dpy-23, exos-3, din-1, orc-1, rab-7, myrf-2, pmp-2, lpd-9, ran-5, sec-61.B, agl-1, mes-2, rbm-39, cox-4, atp-3,
pqn-51, imb-1, pash-1, cyn-3, sdhd-1, tag-65, ain-1, vps-60, ifbp-1, eef-1G, dhs-2, hcp-6, pcn-1, trr-1, nuo-1, coa-3, dad-1, czw-1, vps-25, ekl-4, hrpu-1, hsp-3, rps-29, cct-8, sas-4,
mdt-1.2, asb-2, snx-13, skn-1, trap-3, syf-2, cul-4, aps-3, polh-1, rps-24, let-630, ucr-2.1, rps-23, ccz-1, gasr-8, sop-2, rsl-24D1, ekl-1, iff-2, swsn-3, atp-2, lsm-5, sucl-1, hil-7, miz-1,
mig-1, tbb-1, rpn-3, rsp-5, metl-6, twk-5, enu-3.1, pfs-2, ufbp-1, cpz-1, rbr-2, nifk-1, rps-12, fbxb-85, larp-5, mtcu-2, nduf-2.2, sqd-1, rpl-6, rpn-9, cgh-1, gex-3, eif-3.B, nit-1, jun-1,
srh-269, rsp-2, hst-6, lin-13, atf-6, thoc-5, malt-1, cox-5A, immt-1, vps-36, pkg-2, bli-6, tag-281, icd-2, cogc-3, snrp-40.1, hrpa-1, sax-1, sym-4, tmed-10, sri-5, cye-1, srpa-68, jmjd-4, fbxa-90,
wdr-23, ints-4, pqn-59, gpi-1, crt-1, sco-1, clsp-1, lin-36, sec-3, hyls-1, mrpl-12, rpb-11, ppm-1.A, htz-1, sel-10, rpl-24, eel-1, dld-1, dnj-19, vpr-1, knl-3, his-1, nmat-2, mig-38, usp-48,
gsy-1, sec-24.1, ccch-1, hmgs-1, fust-1, met-1, rps-3A, upp-1, snt-2, rpl-26, crh-1, abcf-2, adh-1, rpsa-1, sar-1, ubq-2, nipi-3, glo-4, pck-1, nep-26, pinn-1, romo-1, hrpu-2, timm-17B.1, rps-15A,
epg-9, snr-6, ska-3, dnj-28, larp-1, ruvb-2, prp-8, coh-1, zyg-11, farl-11, slrp-1, mec-10, algn-5, rpl-23, pccb-1, madf-9, pbrm-1, npp-8, nhl-2, FKBP-2, mrps-21, apb-1, his-4, mrpl-55, cyn-10,
hex-3, npp-14, cebp-1, atg-18, pafo-1, kin-14, pabp-2, egg-5, mans-3, psf-1, tag-340, mtm-3, hsp-1, pab-2, rpl-41.2, nas-10, set-4, clu-1, nhr-154, rpl-11.2, impt-1, hpo-2, symk-1, rme-4, rpl-7A,
lmd-2, aldo-1, rfc-4, edc-4, cep-1, uggt-1, rps-27A, kel-3, chmp-7, npp-3, rpl-36, rab-5, mrps-17, vps-32.1, ikke-1, madf-8, wrt-3, mpdu-1, hpo-9, unc-119, mmcm-1, aps-1, tasp-1, syx-5, supr-1,
atad-3, mev-1, ant-1.1, pgk-1, maa-1, spcs-2, nap-1, ints-9, pkc-3, rsr-1, tub-2, bag-1, orc-5, mcrs-1, emb-1, eif-2Bgamma, hsp-60, eef-2, rpl-37A, mpz-3, ego-2, rps-10, praf-3, cdc-6, ceh-38,
cpz-2, pde-12, rps-17, uvs-1, hsr-9, mdl-1, cyc-2.1, lin-38, mans-1, ubc-25, sld-2, unc-32, sqv-3, set-26, elb-1, rbm-3.2, rhy-1, rbm-7, lem-2, cox-5B, hsp-90, unc-108, sor-3, misc-1, rpl-17,
lsm-7, simr-1, drap-1, pdhk-2, cyb-1, col-38, fau-1, rps-21, ubxn-2, rpl-4, nhr-57, mdt-19, mrpl-47, ubxn-3, mek-5, cnk-1, cox-6A, rpl-14, sdha-1, epg-7, set-21, mif-4, rpl-28, rps-28, acin-1,
hlh-11, frg-1, imb-3, mrpl-37, mrck-1, dcp-66, tatn-1, dnj-11, snr-1, mrpl-15, mrps-7, arrd-19, lin-54, mdf-2, ctf-4, gob-1, madf-10, mxl-3, pdi-6, thoc-7, cct-1, alg-5, nurf-1, ile-2, nhr-47,
gst-19, ubc-12, cls-2, pcca-1, mrpl-40, dhs-11, ccar-1, egl-30, erh-1, rps-18, chk-1, ahsa-1, rpa-2, baf-1, pdi-2, tim-1, xpo-1, mask-1, rom-4, zip-4, par-2, rps-15, ints-1, rnf-1, set-16,
vha-12, dnj-14, pus-1, serp-1.1, rsp-6, hst-2, rab-18, mrpl-23, SRP54, pqn-72, unc-23, rpl-12, haf-3, sms-2, akt-2, snu-66, egl-9, gss-1, zwl-1, cblc-1, col-10, vha-13, tbc-14, srh-16, nra-2,
swp-1, rpl-29, ddp-1, ifet-1, ani-1, acs-2, gsr-1, cpf-1, cpf-2
